Gene list: middle
Species: Homo sapiens
Database: Harmonizome dataset GeneRIF Biological Term Annotations
Set type: biological term
Association: gene-biological term associations from literature-supported statements describing functions of genes
Measurement: association by literature curation

Genes (175):
TMIE CLPX FADD ADIPOQ ABCB1 CHD7 HCFC1 TSHR GDNF PGA5 NPC2 PARK7 CDC37 CNGB3 RECK AR STT3B C5AR1 HP1BP3 AGER HR ANXA1 RAMP3 TNFAIP3 DRD1
APC BAP1 TIRAP ITGA3 EIF4A1 NOS2 SMAD2 TPH1 CDK8 TCN1 DTNBP1 TGFBI MTHFR IL10 PTPN22 BRCA2 SGO2 CETP PRNP HIF1A FAH CALCRL TNFSF11 DAOA CNGA3
ETF1 STAT4 C9orf72 SOD1 TP53 SMAD3 NPY GRN MAP2K2 RAMP1 NDUFV2 DNM1 IL1A MUC19 IL18 MUC4 ACE TLR4 DAO NKX2-1 CFTR AGTR1 G6PC3 S100B ENG
PTGS2 IL6 HSP90AA1 GPX1 MAP2K1 CARD11 BPIFA1 CD34 POU5F1 GAD1 MKI67 DPP4 RAMP2 PAIP1 CDH1 ADA NAT2 RAPGEF3 FTO MTA1 ZBTB7A SRC SLC17A6 SERPING1 MIA
TLR2 NOS3 LIPC MIF MUC5B VHL CD40 TGFB1 HTR2A IFNG CRP FGA ADRB2 IL1B MMP9 EIF4G1 TLR5 EREG IL1RN DNM1L NCF1 PTGES3 GJB2 LRPAP1 GAD2
FKTN MAOA HFE ACAN NOP56 MUC5AC FMR1 ITGA2 KCNS3 RNASE3 HAVCR1 EGFR HSPG2 CYBB AQP4 FAS STIP1 TPM1 IL5 MPO HYAL2 AURKB RANBP2 MSH2 PIK3CA
PGC CDKN2A ASPM YY1 APOE NFAT5 NOS1 PPP2R5E PGF TNFSF14 DEFB4A LRRK2 CFLAR IGF1 CTSL REN NOTCH4 ITGB1 STT3A TNF KIF2C EGF MMP3 AGT SLC2A10
